Organism: Homo sapiens
Source: Probes & Drugs

Targets (6):
- RPS6KB1 (ribosomal protein S6 kinase B1): biochemical pActivity 5.71
- PKN3 (protein kinase N3): inhibitor; biochemical pActivity 5.77
- PRKX (protein kinase cAMP-dependent X-linked catalytic subunit): inhibitor; biochemical pActivity 5.7
- ROCK1 (Rho associated coiled-coil containing protein kinase 1): inhibitor; biochemical pActivity 7.85; cellular pActivity 7.85
- RPS6KA1 (ribosomal protein S6 kinase A1): inhibitor; biochemical pActivity 6.11
- ROCK2 (Rho associated coiled-coil containing protein kinase 2): inhibitor; biochemical pActivity 7.28

Compound: GSK429286A
